somite 10
Danio rerio, ZFIN single-gene phenotypes, by affected structure or process

Undifferentiated mesodermal component of early trunk segment 10 or metamere, derived from paraxial mesoderm; forms the myotome, sclerotome and perhaps dermatome.

Identifier: ZFA:0000974
Parent terms: is a somite
Aspect: zebrafish anatomy

Genes whose perturbation gives this phenotype (2):
- supt6h (SPT6 homolog, histone chaperone and transcription elongation factor): (aplastic) supt6h<sbu2/sbu2> ZDB-PUB-070629-6
- her7 (hairy and enhancer of split related-7): (somite border amorphous) her7<hu2526/hu2526> ZDB-PUB-120702-50
